# PMC10243915-uxad037 Suppl Supplementary Table S1B-Table s3b.pdf-199-BARX2 BARX2

Organism: Homo sapiens
Source: Enrichr library Rummagene transcription factors
Set type: gene sets mined from supplementary tables of open-access papers
Resource: https://rummagene.com/

Genes (34):
- SZT2 (SZT2 subunit of KICSTOR complex)
- ABI3BP (ABI family member 3 binding protein)
- TSPO (translocator protein)
- IGSF8 (immunoglobulin superfamily member 8)
- CD70 (CD70 molecule)
- LITAF (lipopolysaccharide induced TNF factor)
- DRG1 (developmentally regulated GTP binding protein 1)
- ZSWIM6 (zinc finger SWIM-type containing 6)
- LAMP2 (lysosome associated membrane protein 2)
- CCDC18 (coiled-coil domain containing 18)
- PRDM6 (PR/SET domain 6)
- U2AF1L4 (U2 small nuclear RNA auxiliary factor 1 like 4)
- SBK1 (SH3 domain binding kinase 1)
- PLEKHA6 (pleckstrin homology domain containing A6)
- GLYR1 (glyoxylate reductase 1 homolog)
- NFIA (nuclear factor I A)
- PSMG3 (proteasome assembly chaperone 3)
- TSSK3 (testis specific serine kinase 3)
- NACC2 (NACC family member 2)
- VSTM2L (V-set and transmembrane domain containing 2 like)
- SLC12A1 (solute carrier family 12 member 1)
- KCNMB2 (potassium calcium-activated channel subfamily M regulatory beta subunit 2)
- FSCN1 (fascin actin-bundling protein 1)
- DUSP10 (dual specificity phosphatase 10)
- GPR3 (G protein-coupled receptor 3)
- BAHCC1 (BAH domain and coiled-coil containing 1)
- ZNF239 (zinc finger protein 239)
- FITM2 (fat storage inducing transmembrane protein 2)
- RUNDC1 (RUN domain containing 1)
- MRPL35 (mitochondrial ribosomal protein L35)
- CELF5 (CUGBP Elav-like family member 5)
- MELTF (melanotransferrin)
- IZUMO4 (IZUMO family member 4)
- CAPRIN1 (cell cycle associated protein 1)

Study: PMC10243915
